mammalian phenotype (part 1 of 3)
Mus musculus (genes given as human orthologs), Harmonizome dataset MPO Gene-Phenotype Associations

the observable morphological, physiological, behavioral and other characteristics of mammalian organisms that are manifested through development and lifespan (Mammalian Phenotype Ontology, MP_0000001)

Link: http://www.informatics.jax.org/searches/Phat.cgi?id=MP:0000001
Set type: phenotype
Association: gene-phenotype associations from phenotyping studies of knockout mice
Measurement: association by various assays depending on phenotype

Genes (7798):
HAVCR2, PORCN, PTPRR, AHCTF1, GFM1, EXTL3, GRB2, CCDC88A, CD180, DPYSL4, B3GNT2, TCEAL9, PROKR1, HES3, ABHD5, SIDT2, SENP1, AMOTL1, ATXN7, LIPH, EPPK1, KCNQ4, PTPRZ1, TTLL1, RAP1A,
ASL, FTMT, MSRA, FANCG, F11R, SLC13A5, FENDRR, SMARCE1, MFAP5, HCK, POLG2, CUL7, RARG, INPP5D, NRBP1, MYLK, THEMIS2, TICAM1, VAMP3, CREB3L1, MIA, C8orf44-SGK3, CABLES1, VASH1, MXD1,
CLP1, GNAS, SLC25A23, CHAT, CLU, STAB1, LYPD3, CNTF, NOTCH1, MKS1, TWF1, QRFPR, PINK1, TOX, PCP2, IL22, SLC13A1, PDPN, CEND1, CLK1, CLDN7, BCL2, BIRC5, CSPG5, PIP4K2B,
KCNN4, CENPA, ABCG1, EBF1, STRC, PSMC4, TRPC2, PRIMPOL, YWHAE, LIG4, NUMA1, AIFM1, PBRM1, SMPD2, TFF1, YBX2, AMPD2, CALR, NAT1, FBXO4, CCN6, NLGN1, PKD2, PMPCB, NIPAL3,
CSNK2A1, SOSTDC1, FOXC2, KCNK7, CD40, RCVRN, IGFBP1, GATA5, CRISP1, S100B, KREMEN1, COL19A1, FLT3, CCN4, PLSCR1, FOXE1, KIF4A, RBBP7, CYLD, SRRM4, PFAS, TBC1D2B, LIMD1, TCF4, DRG2,
SLC29A3, NFIX, USP21, XXYLT1, FLNA, PCBD1, CACNG6, EPHB1, BOK, HBA1, TRPV5, HMOX1, TAAR1, KDM6B, OPN1SW, E4F1, CNTRL, SLC16A1, HR, SIAE, HPGDS, SH2D1B, UCN, SLC26A8, NHERF1,
CSRP1, BLOC1S5, DLK1, PTDSS2, DACH2, PYGO2, RC3H1, MLH3, REL, TMEM109, TPI1, TSPAN12, ABRA, MYO9B, PSMD4, TP53BP1, HSD17B4, DHH, ADRB2, RASSF5, SOAT1, ZDHHC15, IGSF5, CACNA1F, NACAD,
NCKIPSD, ANO1, TXNDC2, POU2AF1, MAP3K6, ANXA7, NDEL1, CLEC7A, MAP4K1, LAMTOR2, PDE4D, SPAG5, ZDHHC8, XRCC1, SELENBP1, EARS2, BMP1, ABCC10, ARID5A, ZFP36L2, MIR193B, ICMT, TEAD4, CITED1, LCK,
VDR, PC, GSDMD, CDSN, CDH17, DNMT3A, ZC3HC1, RAD18, CDS2, JCHAIN, CYP2E1, CPLX2, HOXD4, DONSON, AURKB, SHB, PMAIP1, KMT2B, CDK5RAP2, SQSTM1, HLA-A, IL13, MBTPS1, TOP3A, PLP1,
TSHZ3, DCLRE1A, MYLK3, E2F5, AKAP10, CCDC77, CH25H, BCAM, JPH1, RPS7, GGA3, GUCA2A, IRF4, MYD88, LIX1L, GIPC1, POLD1, NXPH3, NANOG, IFNLR1, ITK, ITM2A, ATAD3A, STXBP5, SORD,
GLT8D1, CDCP1, TKTL1, DNASE1L1, SERPINA5, KAT8, ICOS, MIR150, P2RX5, KHDRBS2, WNT2B, TPSAB1, CUL3, KCNJ2, TANC1, TSKU, JAG2, HACE1, CACNA2D2, SBDS, CDC42, FADS1, SMG6, MTRR, FGA,
KIF2A, RDH11, UBE2N, GNAI2, HTR1A, NOS1, FAM20A, PCSK9, AMD1, AVPR1B, GNA15, GCG, DNAJB6, DPP9, APOA1, GRAP2, TOMM5, TOLLIP, CASP8AP2, SLA, FAM117B, CDH15, TEK, DSCC1, FANCC,
CAV2, PLEKHG1, KIF14, TNFRSF4, AKAP12, RGS13, PRF1, ROPN1, EFHC1, KLK4, EPAS1, COL1A1, MAP3K7, KNDC1, SNORD50B, ADGRL2, EIF4EBP2, MTRF1L, TAL1, MAPK14, INHBB, TFAP2C, TOP1MT, BRD8, ELOVL3,
SF3B1, THOC1, PARVA, TSPOAP1, SEC63, LYST, ELMOD1, HSP90AA1, SLC18A3, EPHB2, MYG1, GABRA2, F2RL2, NDUFAF2, ACER1, PIR, FREM2, EPS8L2, TBPL1, PLXNB1, CYP27B1, RPGR, SFN, PAX7, MMP13,
FLT1, MIR122, DNASE1L2, BSCL2, ECI1, SCAMP1, PSCA, GDF10, SUDS3, ATP8B2, TAF4, CACNA1G, CFP, IFNGR2, PPM1A, RPL38, B9D2, SERPINB1, CACFD1, B3GALNT1, RAB8B, MAP7, ELN, KHDC3L, FEM1B,
CAVIN4, KLC1, CEP41, ASIP, FLVCR1, POU5F1, DAZAP2, ANGPTL8, SKP2, GJB4, RUNX1, NIPSNAP1, PRSS8, RPRD1B, PPP1CC, MDFI, GRM5, VAMP2, TENM2, OXT, EZH1, GTF3C5, CHMP4B, SYN3, USHBP1,
PSMD7, IMPA1, CCNB1IP1, MCF2L, PRKCG, ZNF143, METTL24, CHN1, CALCRL, DAND5, ANAPC2, PTGS2, LTB4R2, GCM1, MEIG1, TRPC3, SYNPO, MCM3AP, MIP, VASH2, CKAP5, PRMT3, USP7, SBNO2, VGF,
MRE11, AGAP2, GMFB, MASP1, TRPM3, UGCG, GCLM, PNPT1, HGS, BACE1, PGAP3, ATP6V0A1, WNK3, AP3B2, SLC16A8, KCNK3, NKX6-2, DDIT4, NDUFAF7, SIRPA, DDO, TIMELESS, MZF1, SEPTIN9, TNKS,
CLGN, ING4, IFT25, MTHFD2, CIAO2A, ILDR1, MEPE, VIL1, BCL2A1, ADAM33, FBLIM1, PLAGL1, RIMS2, CD44, MIR96, CD81, HRH3, SLC46A1, CRY1, HOXA3, RETNLB, PRKAR2B, AURKA, MT-CO1, PARL,
NEB, FRAS1, STK38L, HBEGF, CPOX, BMAL1, HPS6, SOX11, SLC14A1, LMO1, CSNK2A2, RASD1, BPNT2, ACKR1, KRT14, PTPN9, ATP6V0C, DNAH5, CSPG4, ABCA1, POU1F1, AFM, QTRT1, RAD51D, VASN,
RAB3GAP1, IP6K2, SELE, ALX4, FOXS1, GALR2, MAVS, VPS33B, PDE8B, APOA5, GSTT1, PRKG1, AIFM2, GBX2, MCAM, AKR1B1, OXSR1, SOX5, GAS1, DNAJA3, RELA, CCK, PHLDA2, TMEM127, TPP1,
KCNE2, GLIS3, ALDH7A1, KIF1A, ST3GAL6, IFNG, ARHGAP10, SH3KBP1, TTC8, ZFAT, ETS2, ERO1B, TCIRG1, GJA8, FBXO15, FXR2, TMPRSS2, DRD5, AQP11, FGF23, PAK5, CD2AP, ETNK2, TNFRSF12A, PARK7,
NAGK, FLOT2, LOX, MUC5B, IREB2, CCNYL1, NR5A2, HDAC4, PLSCR3, NF2, RNF2, SLITRK5, IGKJ1, PITPNM2, GPD1, STARD4, UTRN, SAV1, SLC19A3, SORCS1, B3GALT2, EXTL2, TRIM45, PTGER4, KLHL1,
GPR37, SMARCC2, SMARCAD1, CYP1A1, DLG1, SLC8A3, TRIM71, PTPMT1, AKAP13, SGCE, RGS12, SLC4A7, SDHC, IL3RA, VNN1, GRIN2A, MARCKS, BPNT1, MCL1, NCOR1, GRB10, TMEM255B, SPRN, PTPRE, CHRM4,
SLC2A4, NCOA1, MED23, SESN3, PDE8A, SERPINF1, NT5E, SKAP2, DISP1, ACKR2, DNA2, PDHA1, SERINC1, MCM5, DCT, MAPK8IP1, GRXCR1, BAZ1B, NPR3, KCTD10, PHEX, C8B, ARC, GP2, PHYKPL,
IL9R, GABRQ, KCNA4, L3MBTL3, MYBL2, PEX1, ALDH1A1, FNTB, SCN8A, CA12, RFX5, SLAMF6, NEFL, ETV5, EHD3, PRLHR, LDLR, CARM1, LARP7, IZUMO1, SEMA6A, DCBLD2, TRIB1, FAM20C, EXT2,
LIPA, NECTIN2, TNPO3, GAL, UPP1, GLRB, KLF9, AQP4, CDH23, OMP, SPPL3, SERINC3, FFAR2, SLC23A2, PCYOX1, CIAPIN1, SLC2A3, ANTXR1, DKC1, SLITRK6, FHOD3, PKP2, PSME4, ACVR1B, TRAF3,
FGF2, BMF, SGK1, CTF1, CPAP, ASIC2, SREBF2, FOXQ1, ACE, UNG, NPC1, HYAL1, CASP6, ASNS, UNC13A, MEIS1, HSD3B7, TIMP4, SPTAN1, CA5A, FOXK1, FOXO3, LEFTY1, VSX1, STRBP,
CYP2S1, BIRC2, ARHGEF15, RIGI, RAD9A, GNL3, VPS33A, SOD2, ADH5, PTPRCAP, PTGES, RALBP1, C1RL, BAP1, CYP1A2, NPM2, CD300A, DFFB, JAK2, PSMB11, RORA, C1GALT1C1, CST7, CUL1, PTK2,
CDC25A, GPR4, PLIN1, ADGRV1, SYT7, SNX27, LRTOMT, TCHP, RGS9, TRRAP, VANGL1, GRHL3, SCP2, TFF3, DHRS2, CHN2, AGFG1, TDO2, RFX3, STAG1, KLF1, PGLYRP4, PSAP, DTL, PIK3AP1,
CA4, RIC8A, KRT8, MAP4K4, SPARC, SLC4A10, SLC22A1, SYNJ2, LAMA2, SMG1, NXN, TSLP, GAA, PLAUR, FABP9, CPVL, WASF2, MIA2, POLH, SMAD7, TGFA, DSC3, GALK1, PRKRA, RYBP,
CLCN2, STMN1, GATA2, TAPBP, IL12RB2, SLC2A1, LSM4, CLIP3, ABHD2, SLC7A7, LGR4, NMNAT1, PNMT, PSAT1, TMC6, USE1, PIK3C3, BBX, PLG, RBP7, RHOA, TFB1M, HAPLN1, DYRK3, KCTD15,
PEX16, LAMA4, IFI30, GPC5, KAT6A, EP400, MX1, PRDX2, PTF1A, GDE1, HOXC6, SMPX, NFATC2, OMD, SPHK2, CALY, GJE1, CRYGB, PI4K2A, RAD17, MYOCD, APH1A, DUSP9, SIT1, ABCB6,
S1PR1, SEC23A, CCNK, IL12B, NCKAP1, LOC101929327, AGO1, CHIC1, MBD1, CFTR, PIK3R1, CEBPA, BMPR1B, FGFR4, PRKCD, TRH, RASA3, MIR378A, POFUT2, SLC22A5, PCSK1N, FXR1, PGR, SEMA3E, ACSBG1,
RTN4RL2, PCSK4, MIR128-2, HINFP, APBB1, THPO, PREX1, LAPTM5, PIN1, SRPK3, ADCYAP1, INPP5A, SLC25A31, PIF1, KCNA3, RNF212, RABGGTA, A4GALT, ATP5IF1, ACKR3, DRC1, KCNA6, MAG, GSTM5, NUP210L,
VAT1L, HUWE1, FGF6, DIAPH1, SS18, NCKAP1L, CA7, KCNA2, MIB1, EDN1, OXR1, SLC9B2, ABCD2, VAX2, HAMP, CYP7A1, TK2, ALOX12, OXGR1, CACNG1, RLIM, CACNG4, ABR, ATP6V0A4, CD79B,
BLOC1S6, PLEKHA1, LZTS1, MYF6, CEBPD, SEC22B, HOXA5, PTPN6, CHTF18, BCL6B, WDR44, VPS13D, MTNR1B, WRN, OPN1LW, P2RX1, APLF, ACTA1, CFLAR, SYMPK, RHOT1, MBD2, BBC3, HPX, NUP133,
FAT3, SH2B1, RPE65, AGPS, CLRN1, EPM2A, CIDEA, HEMK2, TWNK, EDA, MLLT3, PRUNE1, CRP, ARHGAP12, ABCA3, CLNS1A, EXOSC10, SKIC2, SBF1, ODC1, FOXA1, HOXD10, AURKC, PLRG1, CYP11B2,
HOXA7, C1QTNF3, SHCBP1, BYSL, ADAM11, IL2RA, MB, ELOVL6, TNRC6A, TMEM176B, HOXB5, CRBN, PEX14, NPBWR1, ADAM19, LCA5, GRK6, TAF9B, COL11A2, RGS16, KCNJ11, SGF29, TPST1, NUAK1, BAG6,
DOCK1, SCN5A, SPP1, MSX2, CIROZ, PPP1R15B, MLLT6, SNX17, FAM53B, COL11A1, AMH, PISD, SPRY4, CRTAC1, GPHN, CES1, PACSIN1, PLEKHG5, APP, NPTX2, FKBP9, STX2, GYPA, C1QA, TK1,
NSMAF, NR5A1, IKZF1, KLK3, CD19, ADGRG6, PLXNC1, OSBPL8, PACS2, RUVBL1, PEPC, HEXIM1, DCX, TPO, SYTL1, GNB1, CNBD2, MYH4, SIL1, DNAJC24, GALNT4, SETD2, EED, HCCS, MRGPRD,
STAT4, ADIPOR1, NXPH1, VPS41, PCDH15, PPHLN1, PAXIP1, MSI2, MPG, OBSCN, AMPH, HCN4, CCR10, RAB11FIP5, MORC3, ALDH1A2, AICDA, EFS, NTF3, MAGT1, TIMD4, P2RY6, SYT10, MAST4, DNAJB1,
GAN, SYNE1, WWC1, GRIK1, E2F1, DLX5, BAG4, SLC31A1, NOA1, GPER1, APBA1, ADD2, PHF14, TNFAIP1, MYOD1, FRS2, GIPR, CD14, GET3, S100A8, DCDC2, CIT, IL17RE, TFAM, TREH,
TTLL5, ARHGDIB, USF1, MMP12, GFRA4, PLD2, CER1, ACAP3, FN3K, GPR83, LGI1, LPP, SLC22A8, TREX2, SMAD9, GRHL2, COMMD1, IRAG1, SSH3, ALOX5AP, LMNB2, ECSIT, MARCKSL1, ST3GAL1, COX6A1,
MGAT4A, PSMB8, ITGA9, HTR6, SAA1, DDR1, RHO, FLT4, PTGER1, RGS1, CD244, ITFG2, ETS1, NONO, PITX1, DMXL2, ZEB1, MET, RFTN1, RHBDF1, CD37, PHYH, HEYL, ATP2B4, KLK9,
HDAC3, ELL, ASIC1, ARHGEF1, TEX11, THY1, UNC5B, NOTO, GPRC5C, CBLN3, NOD2, CFI, TACR3, TFAP2D, CNGA2, FOXO4, CLDN11, GRB14, PRKN, CCN1, PYCARD, ALDH16A1, NRAS, ALDH5A1, ICAM2,
ENPP2, GPR180, PDE11A, EPC1, ACTL6B, DDX21, IFITM3, RALY, MOCS2, HNF1A, AZI2, CNTN2, BLOC1S3, RPS20, SLAMF7, SEC14L2, SH2D3C, FUT4, KLF11, NPB, XRCC4, GPBAR1, EXOC3L2, ARHGAP32, FAT1,
STC2, IL21, TIPARP, CD248, TNNT2, AIF1, TMSB4X, EVX1, TICAM2, HMBS, VRK1, PLCD4, CTBP2, SFRP4, ASTL, ATP5F1A, COL4A6, CDK5R2, FGF4, INSIG1, IGFBP3, IL27, SIRT1, PCYT1B, DTNA,
CABIN1, DCR, ITM2B, SVIL, RCOR2, AP1M1, GNAT3, SPAST, CD300C, H1-4, SEMA6C, PCNA, FGF7, SLC51A, TRDMT1, BMP8B, MLEC, NEUROG1, IL5RA, NUP88, SEPTIN10, FBXO7, SURF1, KCMF1, MSRB1,
GLS, RECQL, RBM12, CAVIN3, NTRK1, RBM3, ANXA2, ALX3, SLC30A3, GOLM1, SGO2, SNAP23, TIPE2, PI16, SOS2, PLPP3, DMRT3, ADGRE1, SGO1, LRRTM1, EDC4, FLII, PDGFC, XDH, HJV,
GREM1, PRM2, GHRL, ABRAXAS2, HLA-DQB1, GFAP, IL4, NRG4, GATA3, SEPTIN5, CERS2, CNGB1, NCALD, BNIP3L, SMOC1, ADGRG2, HNF4A, LAIR1, GABBR2, AMELY, PDE6A, MAP2K1, PTGIS, SMAD3, GNPTAB,
GRIA2, OPHN1, PSMC3IP, SAP30BP, SH2B3, PTPRF, PRKD3, RRAS, FKBP11, NHS, FEV, PHIP, KLK6, LY6E, SLC7A10, CBLN1, FRK, TUBB2B, PPP2R1A, SMCHD1, STK10, ERCC4, CAPZA3, L1CAM, GUCY2F,
SLC26A6, ATR, ALKBH2, NRP1, PROCR, ZP3, TGIF2, MKLN1, APOB, DIXDC1, FAIM2, PDK4, SOX13, FRAT2, GPX1, UGT8, APEX1, MESD, GATC, TOB1, CAV3, HSD11B1, LUZP1, ASAH1, NR4A2,
PKLR, CHST1, SLC9A6, KLF7, KCNN3, STXBP3, PRMT8, UTS2, GPR82, B4GALT6, HES5, GPSM2, USP47, OXTR, GPD2, CS, APBA2, LFNG, EHD4, FRAT1, CSF1R, PDE10A, TOM1L2, SCYL1, MGAT1,
CD274, DBNL, CFC1, TRMT10A, AKR1C3, ESRRA, TACR1, RAPGEFL1, TDRD5, KIFAP3, ZPBP2, CCND2, RAD23A, KCNC3, WASHC1, LASP1, IL17RB, GJC3, NPAS4, SH2D2A, DPF3, AIM2, TREML1, HOXB7, ALDH2,
CACNA1C, OAZ3, FRZB, RAB3IP, ABCC4, PEDS1, TRIO, HAGLR, GDPD5, FUOM, CLEC4E, MAT1A, NAPB, SRF, SYCE3, CYCS, NR3C1, ERC1, CACYBP, TENM4, YWHAG, EFEMP2, CAST, LYZ, TBX22,
ANKRD12, SEMA3B, KIF1C, POMK, PRSS21, SHANK1, NMUR2, CEBPB, GRINA, MINPP1, GUCY2C, CP, PEG3, PRCP, VCF1, PTGES3, TRPC4AP, NPY6RP, ATP1B2, CTNND2, MPZL2, PRKCSH, CD84, SELPLG, RPGRIP1L,
SGCA, NKD2, GLI1, RCAN2, TSIX, PTK6, CBX3, ZFPM2, PPP1R15A, GIMAP4, BCO1, DLL1, MDM2, ATPAF2, BAHD1, SKI, IFT52, KIF3B, BGN, KDELR1, ADCY4, RPS6KA2, CHD5, UPK3A, ELAVL4,
SHISA2, WIPF1, CATSPER3, INKA1, BCLAF1, DSE, TSC22D1, CRB1, ROPN1L, MMP1, TRPV3, LIAS, VWF, PPM1B, CACNA2D1, TMUB1, KDM4B, ARL3, MCM7, EPHX2, ATP1A2, SERPINA1, SCNN1A, E2F2, STXBP2,
GSK3B, PCGF3, LRSAM1, MUC2, DUSP10, LLGL1, SF3A1, IGFBP4, EFNA2, HIPK1, CDX4, UTF1, NR2F1, DES, CAPZB, POU5F2, CANX, FAT2, RINT1, PAK3, ANKRD17, NKX2-5, LEFTY2, LILRB3, HS3ST2,
ACKR4, DCLRE1B, ENPP1, CRTC2, ATAD5, CAPN8, STK40, HDGFL2, FAT4, SLC39A14, BCL2L12, FLCN, MAD2L1, EOMES, GSR, RRM2B, SIM2, NR0B1, TNFSF8, SENP2, MYF5, WLS, ZHX2, PLVAP, BHLHA9,
FES, S1PR5, CFD, DDX52, MRAP2, TCF15, ZMIZ1, APEX2, NTAQ1, SWAP70, S1PR3, TLR5, TIMMDC1, CTLA4, DHRS4, TXNIP, GPC2, MRC2, TSN, OXCT1, DHRS7B, GAPT, SYNJ1, DHCR24, POF1B,
IL17F, TDP2, DNM1, LEMD3, GRK1, PLD4, CELSR2, USP2, ID2, LMO2, BTD, PSIP1, H1-7, GUSB, L3MBTL2, PANK1, SLC7A11, CISD1, KCNJ12, ATG4C, VPS53, ORC4, TBXT, KLF13, TAOK2,
BCKDK, GPC4, RAB9A, MND1, PHB1, ATP2C1, CHRNB3, PXN, MAP3K14, PLA2G3, COQ9, CACNG2, VIP, NFKBID, DISC1, COMMD10, ADGRL4, MN1, C1orf198, HERPUD1, PHF10, PSKH1, OTP, FBXW7, ACHE,
HOXD11, LDLRAP1, PHACTR4, MIR128-1, MYH9, IRX2, NLE1, ADAM9, PPP1R8, KIF3C, MNX1, PTPN13, BCL10, SPINK1, DLG4, BAMBI, MLST8, HLA-DMA, FZD4, LEP, GPR55, SETD1A, SLC25A38, MAD1L1, CHFR,
HADHA, EAF2, HS6ST1, HOXD8, XCL1, FAM3B, KATNB1, RASSF9, MKRN1, FZD5, KDM5A, TMIE, MED18, FSTL1, AVP, ANP32E, HNRNPC, JPH2, SESTD1, WNT2, PPP2R5D, TOP2B, RAP1B, CCNE2, KLC2,
PKIB, ENTPD5, NEURL2, ERCC1, IFT20, CCDC159, KIAA1217, IL18RAP, MMP11, MCHR1, CNR2, LRRTM4, CAPN10, KPTN, GNAT1, AQP8, HOXA10, OTOA, IRF3, NTS, MTR, BHLHE41, WNT1, XPR1, FAM91A1,
CD3D, MTMR2, LIMS2, KDM1A, PCTP, RFLNB, MIR143, BAG3, CYP2F1, RBP1, RABGAP1L, ADCY8, MEGF11, CADPS, TRIM62, NDUFS4, HEY1, PUM1, IRF1, MYC, CCL11, BSN, ERBB4, IFNGR1, ENTPD7,
GTF2A1, SLC7A1, NACA, HHAT, RBBP8, MYO1E, IP6K1, G6PC3, IL17RD, PTCD2, GPR65, TBXAS1, TRPC5, PA2G4, FYN, NFKBIE, BLOC1S4, PSTPIP1, CSNK1E, MATN1, GLIS1, NRL, PPP1CB, AP2M1, CDK11A,
TMEM259, SNAI2, NCEH1, MALAT1, CLCA1, CSN1S1, PAX2, LHX8, HUS1, SLPI, GLOD5, HOXD13, FOXH1, NPPC, HTRA1, COL18A1, BCL2L2, ARID3B, SLC44A5, HERC2, FOXD1, HOMER2, GGA1, PPIF, AHSG,
XYLB, HSF1, TRIM66, EYA3, SMAP1, LPL, SOCS1, SLC1A6, GDF1, PHF21A, MECR, NUDT1, RAB3A, P2RX7, MAB21L2, OPRD1, GON4L, XBP1, SRD5A3, IFT74, RAPH1, WAS, DPY19L2, EBF2, MASP2,
HECTD2, CA14, AP3D1, TRAF1, ADA, SERPINI1, GRM6, PRMT5, AIRE, NKX2-3, G2E3, EIF4E, DDX55, RNF103, TP63, WDTC1, KLB, CTBS, NR1D1, PPP1R10, AHNAK, NUSAP1, LMO3, HCRT, CCND3,
XPNPEP1, CRB3, STK17B, NKRF, CCDC47, CASP8, UHRF1, PRKAR1B, FADD, TARBP2, GYS2, SEMA4A, ABI1, HSD17B11, CLASP2, CHL1, SH2B2, CTSS, DERL3, KAT7, HOXB6, JDP2, BCHE, FCGR1A, CNTNAP4,
ABCD1, FXYD6, CCR6, NR4A1, STAMBP, PPP4C, DCTN5, MIR133B, BRSK1, HTR4, TRA2B, CHD1, CDH6, GDF6, CIRBP, TFEC, MNS1, TOP3B, ILF2, TOPBP1, BMP4, HFM1, VIRMA, RIN1, KIF26A,
SCHIP1, ABCA4, NEU4, SLC25A26, BCO2, HMGB1, GCA, PRND, GRIP1, ANKRD2, TLR6, DFFA, PIK3CD, GRM2, RECK, LTBR, MSX1, POLB, HSF4, AIMP2, MCM10, CDK7, RAD54L2, UBE2K, TTLL4,
DDX20, HMGCR, HORMAD1, MED12, SCN11A, DKK2, PHTF2, HTR2A, UPK2, FBXL21P, GIP, NEK8, HOPX, TSHZ2, GAS6, VBP1, SLC35F6, GOLGA3, REC8, PPP2CA, DECR1, CYP26A1, CCDC160, ALMS1, CD68,
ABCB1, WDR47, ARHGAP6, ULK4, CUBN, NALCN, WWOX, RAX, CCDC120, MFAP2, NFE2L3, EI24, TBX4, PDZD7, NKX2-1, HMX1, PCP4, RFFL, ERFE, LCLAT1, TDG, CYTIP, RESP18, MAX, SHOC2,
BID, HAVCR1, CCR9, MAEA, WNK4, ELK1, SFRP5, RAC3, NDUFA13, MYL7, RGR, PAQR3, ADRA2B, STYX, GRHPR, NSUN7, MAP2K4, INHA, IL33, PKDREJ, NEK9, GSX1, IQGAP2, SLC39A5, SPOCK3,
KCNJ16, MYBL1, PTHLH, MAML3, MBD5, SEPTIN6, DEAF1, GRIN2B, SMARCA4, SERP1, PLS3, SHANK3, TP53COR1, DNAJC5G, SMARCB1, LMO7, SLC15A4, AHI1, AZIN1, HNF1B, TFDP1, ERC2, TMEM64, RBPJL, DZIP1,
HOXB4, LRRC7, TMEM43, MIR208A, JUND, LOC102723475, MRC1, GLA, ST8SIA1, ZNF367, GALT, VCP, PLN, GPR34, RRN3, MEF2C, CHMP5, IL11RA, CSRP2, ASB1, CITED2, MIR375, ADCY1, DERL1, MTMR1,
SYK, YAP1, ACP3, SLC39A13, MEIOB, MASTL, UNC13C, RHOH, B4GALNT3, GLP2R, CLDN5, OSCAR, NPEPPS, TOR1A, TAP2, ACACA, KDM4D, LDB2, RMDN3, CNGB3, MARCHF1, UNC45B, MATK, USP46, KCNH3,
PRKCB, PITX3, ZBTB18, PREX2, ERBB3, ZNF335, PARVB, CACNA2D4, EIF4EBP1, SRSF2, ARVCF, SLC35C1, CYBRD1, HGFAC, TMOD2, ISG15, SOX7, SLC6A2, EPM2AIP1, IL6ST, NIBAN1, HDGF, BHLHE40, CXCL6, TRIB3,
MAPK8, GUCA2B, SOCS7, VAV3, SCARB2, SCN10A, SCNM1, TAC1, IFI27, CAPN5, PADI2, SYCE1, MST1R, PRKCE, CORO1A, NAB2, HABP2, NFE2, ZIC5, KCNB1, RHOBTB3, MTMR14, NSDHL, SMO, FNIP1,
FABP5, FCGR2B, SZT2, UBAP1, ENTPD1, TRPV1, KCNS2, NMT1, PRRX2, APOH, KCNK5, PHOX2B, SLC25A20, SSTR1, LMBR1, BPTF, ATF2, PANX2, DNM1L, NOC3L, ID3, FOXN4, L1TD1, COL4A5, EPHA4,
PROX1, CRYBB2, CERS3, XYLT2, CHAF1A, EHBP1L1, PAPPA2, ELFN1, GADD45GIP1, INCA1, IL10, TSPAN2, CTTN, BBIP1, LAMC1, TLR7, PTGDR, ACVR2B, RUNDC1, KIAA1549L, LGALS8, SNTB2, SCNN1B, PEMT, GZMM,
MAOB, TGM1, BATF, ORAI1, ARHGEF25, IGSF1, ARID2, ARAP3, DGCR8, RMRP, GALNS, MYH14, MAPK7, RNF4, DMRTC2, MDH1, ABCC9, AMPD3, GJA1, AFF4, TNFSF12, SF1, GJA10, CRTC3, DROSHA,
RHAG, NDC1, MGAT5B, ITPA, TMOD1, MBOAT4, ATF1, HDAC5, EGR4, VHL, OLIG1, EMG1, EPO, PLCG1, CRIPTO, SALL2, SLC25A37, CCDC80, ERG, DNMT3L, SPRY2, DBT, MPV17, SAFB, MAPKAP1,
CLIC4, ALOX5, KCNA5, FBN2, PPM1G, TCF12, PPP1R12A, AK8, TRAFD1, ARPC3, TFPI, MBP, CCN3, ELAVL3, KRT6B, CALCR, ARSB, BICC1, TYRP1, DMRT2, TWIST1, IKZF2, TSC1, CNN2, LSP1,
GFRA1, SULT1A1, KDM6A, TRUB2, BIN3, SLC35D1, AHSP, MEX3C, ARG1, RRAD, GHRHR, PBX3, ACP5, GP1BB, SPO11, TXK, AGL, EXT1, FANCM, SCARF1, GCNT3, PAFAH2, HOXD1, GC, FBXO32,
NSD2, POLL, LGI4, FBXO47, ARID5B, BPIFA1, LGALS1, SLC45A2, SUMF1, XAB2, ARHGEF12, ARL6IP5, STARD3, THRSP, RAD54B, P2RY14, SPOCK1, DNAH1, FGF9, OPRL1, TLX1, MED22, FASN, MPL, CLPS,
APOC3, CD151, DYM, TCF7L1, ME1, SP7, SYNE2, SLC6A9, EPHA8, PTBP2, KLHL21, GUCA1A, SLC26A9, BRWD1, B4GALT2, NOS2, TYR, SUPT3H, PTPN12, RIOX2, ACVR2A, CDK1, ZRANB2, ILK, GOPC,
BRAP, NOBOX, SLC5A8, FGF10, CST3, PKNOX1, TMBIM1, ADCY7, CHAD, PNRC2, FERMT2, PALLD, CYP4B1, UBA7, GJD4, SAXO6, WDR3, GTF3C1, MBNL1, EGFL6, NRXN3, POU4F3, GZMB, DPYSL5, KAT2B,
PPARD, HNRNPLL, CHST15, IRF2, GALC, CREB3L2, PRKAB2, TRAF3IP2, SLC22A4, IL16, AXIN1, TUB, ROBO4, MBD4, HOXA4, PILRA, CIB2, NCOR2, TAB2, CD5L, KCNJ5, FUZ, ESAM, GRIA4, CD99,
SYN1, CD93, MT-ND6, TWSG1, TSPAN32, SEMA4B, MRTFB, ZYX, SLC6A1, FLI1, NDRG3, HOXB8, PLA2G15, POSTN, CTNNA3, CADPS2, NFKB1, NPM1, SCG5, CHST10, FGG, SPTBN4, NR2C2, ARHGAP35, SCMH1,
DDX27, MIR155, CNPY3, TAF10, KIT, HERC4, KLF15, HAPLN2, MSH3, SYN2, TTBK2, ANXA6, CCS, IRF8, ENDOG, NR1H2, DSC1, IRAK4, SLC4A1, DYRK1A, CLCN7, PRSS50, CSE1L, IL17RA, HOXB3,
DMBX1, ADAMTS1, RPA1, PPT1, RUNX2, CLDN6, CD109, LMX1B, EMX2, TCOF1, NEGR1, KDM5C, JADE3, C1GALT1, PRKAR2A, PFN1, DCLRE1C, CCND1, SLC6A5, ZPR1, SELP, DEF6, MADCAM1, FLG, CRHR1,
CREM, HMGB2, NEFM, KCNC2, AP3B1, NOTCH3, CSF3, CRNDE, CHRM5, MS4A1, TFCP2, MSMB, SCUBE3, PLAC8, NMU, HNRNPL, TMPRSS11A, TSPAN33, KCNK18, OTC, ANKRD23, CERKL, CTSF, CAPRIN1, TMC8,
UNC5A, AP3M2, COPS2, MAP1B, ARNT, ATG16L2, DLG5, FRRS1, FETUB, MGAT4B, VPS52, LRP6, TNK1, ZNF318, BEST2, PATZ1, MALT1, CD36, CARD11, ANKS1B, CNOT7, PGD, GADD45G, MAP1A, STAM,
LCN2, OR10A4, IL1RAPL1, EPHB3, XIRP2, GALNTL5, AOPEP, PPP1R9A, KIF1B, TBATA, PTPN14, CDC25C, TPH1, OCA2, ETV6, RELB, SEC23IP, PRPS1, CLEC4D, AKIRIN1, NKX2-2, C5, EFEMP1, AHRR, TTYH1,
LAMC2, NR1H3, UBE2A, SLC17A5, CHPF, CCR3, ASTN1, DIP2B, GPR6, SYCP2, MIER1, EXOSC3, TPM1, ITPRIP, CDO1, SIX4, CBX1, SLC30A5, MARK3, KDM4C, DPY19L3, UACA, WNT7B, GABRR1, PSMB10,
ADH7, ASGR2, SLC20A1, P2RX3, FGF22, MAP2K3, AMACR, NFE2L2, PPP3R1, XIST, RNASEH1, SH3GL2, NEDD4, USP24, SCNN1G, TUBG2, BHLHA15, CTSH, UTY, RARRES2, TRIP12, CLDN15, IMMP2L, ELK3, ZC3H12A,
DMBT1, MAPK8IP3, TRAF5, FOXF1, CSNK2B, FABP1, MIR142, PTP4A2, CAVIN1, NETO1, CXXC1, ILF3, INSL6, EPX, KIZ, TYRO3, ITGA10, DHX29, TDRD1, KRT71, APAF1, RERE, PIRT, SEZ6L, HTATIP2,
ITGB5, ALOX15, DMTF1, GAL3ST1, ENTPD2, MS4A2, OSR2, MAPK1, ACADM, FZD8, ITSN1, SCIMP, DMRTA1, CD72, KPNB1, PPARGC1A, S100A5, LSR, ITGA1, CSTF2T, TBC1D20, NTRK3, ADAD1, KHDRBS3, AADAT,
ICAM1, SLC22A12, FOXJ1, SH3PXD2B, ANPEP, NOTCH2, CHRNB2, TNXB, PHOSPHO1, DNAAF4, SGMS2, AGT, RNF183, IL31RA, UGDH, FZD10, CLCN5, TGFBR3, ITGB3, RUFY2, MT-ND2, TAPT1, CACNG3, RGS3, ISX
